Organism: Mus musculus
Source: miEAA, GO Annotations indirect mature

microRNAs (9):
mmu-miR-1264-3p, mmu-miR-181a-5p, mmu-miR-182-3p, mmu-miR-301b-3p, mmu-miR-34b-5p, mmu-miR-3963, mmu-miR-541-5p, mmu-miR-687, mmu-miR-758-3p

microRNA set: cerebral cortex radial glia-guided migration (GO:0021801)
